Golgi subcompartment (GO:0098791)
Caenorhabditis elegans, WormEnrichr library GO Cellular Component 2018

Set type: genes annotated to a Gene Ontology cellular component

Genes (68):
- glct-4 (Galactosylgalactosylxylosylprotein 3-beta-glucuronosyltransferase)
- F30F8.10 (N-alpha-acetyltransferase 60;histone acetyltransferase)
- syx-5 (Putative syntaxin-5)
- pgap-2 (Post-GPI attachment to proteins factor 2)
- tat-1 (Phospholipid-transporting ATPase tat-1)
- chc-1 (putative clathrin heavy chain 1)
- F14E5.2 (Golgi apparatus protein 1 homolog)
- C56A3.8 (Phosphatidylinositol 4-kinase type 2)
- sqv-8 (Galactosylgalactosylxylosylprotein 3-beta-glucuronosyltransferase sqv-8)
- rfgp-2 (ARF GTPase activating Protein)
- rab-6.2 (Ras-related protein rab-6.2)
- golg-5 (Golgin-84)
- pmr-1 (Calcium-transporting ATPase)
- R05D11.9 (Sphingomyelin phosphodiesterase 4)
- glct-3 (Galactosylgalactosylxylosylprotein 3-beta-glucuronosyltransferase)
- T03F1.12 (Protein SYS1 homolog)
- glct-5 (Galactosylgalactosylxylosylprotein 3-beta-glucuronosyltransferase)
- ceh-44 (Homeobox protein cut-like ceh-44)
- nsf-1 (Vesicle-fusing ATPase)
- rab-33 (Ras-related protein Rab-33)
- rab-30 (Ras-related protein Rab-30)
- rabr-1 (RAB family)
- rab-35 (Ras-related protein Rab-35)
- arl-5 (ADP-ribosylation factor-like protein 5)
- tat-5 (Phospholipid-transporting ATPase;putative phospholipid-transporting ATPase tat-5)
- unc-108 (Ras-related protein Rab-2)
- mans-1 (alpha-1,2-Mannosidase)
- fut-1 (Alpha-(1,3)-fucosyltransferase fut-1)
- rab-14 (Ras-related protein Rab-14)
- uso-1 (Uso1_p115_head domain-containing protein)
- mans-2 (Mannosyl-oligosaccharide 1,2-alpha-mannosidase mans-2)
- aman-2 (Alpha-mannosidase)
- tpst-1 (Protein-tyrosine sulfotransferase A)
- glct-6 (Galactosylgalactosylxylosylprotein 3-beta-glucuronosyltransferase)
- hpd-1 (4-hydroxyphenylpyruvate dioxygenase)
- trpp-6 (Trafficking protein particle complex subunit 6B)
- ile-2 (L-type lectin-like domain-containing protein)
- sec-23 (Protein transport protein SEC23)
- tat-6 (Phospholipid-transporting ATPase)
- pad-1 (Protein pad-1)
- rfgp-1 (ADP-ribosylation factor GTPase-activating protein 1)
- glct-1 (Galactosylgalactosylxylosylprotein 3-beta-glucuronosyltransferase)
- phaf-1 (PHAF1 protein T01G9.2)
- C31H2.4 (Putative protein C31H2.4)
- rab-6.1 (Ras-related protein rab-6.1)
- ZC8.6 (Phosphatidylinositol 4-kinase type 2)
- crp-1 (Cdc-42 Related Protein)
- Y37D8A.25 (PH domain-containing protein)
- R06F6.8 (Guanine nucleotide exchange factor subunit R06F6.8)
- ile-1 (L-type lectin-like domain-containing protein)
- rab-39 (Ras-related protein rab-39)
- agef-1 (SEC7 domain-containing protein)
- trpp-9 (Trafficking protein particle complex subunit 9)
- glo-1 (Ras-related protein Rab)
- rab-1 (RAB family)
- Y47G6A.18 (Golgi phosphoprotein 3 homolog sauron)
- M01F1.9 (Arrestin_N domain-containing protein)
- aman-3 (Alpha-mannosidase)
- rab-19 (Ras-related protein Rab-43)
- sec-22 (Vesicle-trafficking protein SEC22b)
- rnf-121 (E3 ubiquitin ligase rnf-121)
- gos-28 (Golgi SNAP receptor complex member 1)
- exl-1 (Chloride intracellular channel exl-1)
- cua-1 (P-type Cu(+) transporter)
- copg-1 (Coatomer subunit gamma;putative coatomer subunit gamma)
- scm-1 (Secretory carrier-associated membrane protein)
- glct-2 (Galactosylgalactosylxylosylprotein 3-beta-glucuronosyltransferase)
- gly-2 (Alpha-1,6-mannosylglycoprotein 6-beta-N-acetylglucosaminyltransferase)
